Organism: Homo sapiens
Source: Rat Genome Database disease ontology annotations
Evidence codes: EXP inferred from experiment; IAGP association of genotype and phenotype

Genes annotated directly (8):
- DIAPH1 (diaphanous related formin 1): IAGP from ClinVar
- GJB2 (gap junction protein beta 2): EXP from CTD PMID:16172043
- ILDR1 (immunoglobulin like domain containing receptor 1): IAGP from ClinVar PMID:24033266
- MME (membrane metalloendopeptidase): IAGP from ClinVar PMID:25741868
- NHEJ1 (non-homologous end joining factor 1): IAGP from ClinVar PMID:28492532
- RYR1 (ryanodine receptor 1): IAGP from ClinVar PMID:25741868
- SLC38A8 (solute carrier family 38 member 8): IAGP from ClinVar PMID:25741868
- UNC80 (unc-80 subunit of NALCN channel complex): IAGP from ClinVar

Further genes annotated to more specific terms (15):
CCR5, CD28, CFB, HLA-DRB1, ICAM1, IDO1, IL18, IL1B, IL32, IL33, IL33R, IL37, MMP2, MMP9, TNF

Disease: cellulitis
A skin disease where there is a diffuse infection of connective tissue with severe inflammation of dermal and subcutaneous layers of the skin. Cellulitis can be caused by normal skin flora or by exogenous bacteria, and often occurs where the skin has previously been broken: cracks in the skin, cuts, blisters, burns, insect bites, surgical wounds, or sites of intravenous catheter insertion.
Identifier: DOID:3488
Synonyms: phlegmon
Parent terms: is a connective tissue disease; is a Infectious Skin Diseases; is a Suppuration
Child terms with annotated genes: paracoccidioidomycosis (15)
